microRNA set: positive regulation of prostaglandin biosynthetic process (GO:0031394)
Species: Rattus norvegicus
Database: miEAA, GO Annotations indirect mature

microRNAs (2):
rno-miR-203a-3p, rno-miR-27a-5p
